microRNA: mmu-miR-1942
Species: Mus musculus
Database: DIANA-TarBase v9

Targets supported by HITS-CLIP (12):
Cdc50a Capns1 Fh1 Stx6 Osm Anp32b Selenos Pbx2 Slc25a48 Plekhf2 Rps2 Gmip
